Organism: Homo sapiens
Source: Harmonizome dataset HMDB Metabolites of Enzymes
Set type: metabolite
Association: protein-metabolite associations by manual literature curation
Measurement: association by literature curation

Genes (34):
APOA1, APOA4, APOA5, APOB, APOC3, APOE, CD36, CEL, CES1, CETP, CPT1A, CPT1B, CPT2, DGAT1, DGAT2, LIPA, LIPC, LIPE, LIPF, LIPG, LPL, MGLL, MOGAT1, MOGAT2, MOGAT3,
MTTP, P4HB, PLB1, PNLIP, PNLIPRP1, PNLIPRP2, PNPLA3, PNPLA4, SLC27A1

Gene set: TG(18:1(11Z)/22:5(7Z,10Z,13Z,16Z,19Z)/20:3(5Z,8Z,11Z))
Link: http://www.hmdb.ca/metabolites/HMDB49642
